# MJ HAEMATOPOIETIC AND LYMPHOID TISSUE

Organism: Homo sapiens
Source: Enrichr library Cancer Cell Line Encyclopedia
Set type: genes highly expressed in a cancer cell line relative to other lines
Resource: https://portals.broadinstitute.org/ccle/home

Genes (204):
SEPTIN1, ADAMDEC1, ADGRG5, ADPRH, ADTRP, AKR1C4, APOL4, ARID5A, ASB2, ASB3, ATP1B2, ATP8B4, BATF, BATF3, BHLHE22, C20orf204, C21orf91-OT1, CASP3, CCDC141, CCDC178, CCL1, CCL22, CCL5, CCN3, CCR4,
CCR7, CCR8, CD2, CD226, CD247, CD3D, CD3E, CD3G, CD4, CD5, CD6, CD80, CD86, CDH8, CELA3B, CHRNA6, CIMAP2, CLEC2D, CLIC6, CMAHP, COL9A2, CRTAM, CRYGB, CSF2, CTLA4,
CXCL10, CYP1A2, CYP7B1, CYTIP, DENND1C, DMC1, DMRT2, DNAAF6, DNAI3, DRC9, DYDC1, EBI3, EGR2, ENTPD1, ETV7, FANK1, FOXP3, FSIP1, FUT7, GBA3, GBP5, GK, GNAL, GPR132, GPR15,
GPR171, GPR183, GPR55, GPR68, GSX1, GVINP1, HCG26, HCG4B, HES7, HLA-DOA, HLA-DPB1, HLA-DRB6, HLF, HUS1B, ICOS, IFNG, IGSF11-AS1, IKZF3, IKZF4, IL10RA, IL12RB2, IL13, IL17RB, IL21R, IL23R,
IL26, IL2RA, IL2RB, IL5, IL9, IPO11, IRAK3, IRF5, ITK, JAKMIP1, JAML, JPH4, KCNH4, KRTAP2-1, LAIR2, LCE1B, LCK, LCP2, LINC00158, LINC00184, LINC00309, LINC01588, LOC100505606, LOC100506108, LOC100506413,
LOC100506521, LOC100507390, LOC100507429, LOC284395, LOC285819, LOC729121, LRRC70, LSP1, LTA, LYLDT1, MAP3K20-AS1, MAT1A, MIIP, MIR155HG, MYRIP, NFKB2, NIM1K, ODAPH, OSM, OTP, PCDH8, PCGEM1, PDE4B, PGLYRP4, PGM5,
PHKA1-AS1, PRDM1, PSTPIP1, PTGER4, PTGS2, PUS10, PWWP3B, PYHIN1, RASGRP3, RBM17, RGS1, RNF213, RORB, RRN3P2, S1PR1, SH2D1A, SIX3, SLAMF1, SLC7A10, SLC9A5, SNRNP27, SOCS1, SP140, ST8SIA4, STAT5B,
STX11, SYT4, TBX21, THEMIS, TIGIT, TMEM204, TMPRSS11B, TNFRSF11A, TNFRSF18, TNFRSF25, TNFRSF4, TNFRSF8, TNFSF14, TNFSF4, TNIP3, TPRG1, TRAC, TRAF1, TRAF3IP3, TRAV36DV7, TYW5, UBD, UCP3, USP12, ZAP70,
ZBTB32, ZC3H12D, ZFP57, ZPBP2
